Organism: Homo sapiens
Source: ChEA3 tissue library, pancreas
Content: genes co-expressed with the factor in samples of this tissue

Co-expressed genes (300):
CYB5D1, USP45, ZNF655, SLC10A5, YTHDC2, BTBD18, NPM1P26, CALM2P2, JMJD1C, NAA25, NPIPB6, TAS2R15P, RPL17P17, PTBP2, AC069063.2, EEF1B2P7, PLGLB1, INO80D, RP11-274B21.1, ATXN7, RP11-393I2.2, RMP64, RICTOR, RP11-382B18.5, ASB15,
PCM1, ZNF587B, ZNF586, RNF32, ZNF433, NPM1P30, PSMD8P1, EBLN2, AC004893.10, TRIM33, ZNF101P2, RALGAPA1P1, RP11-713H12.2, ZNF292, RP11-537I16.2, RP11-82O19.2, BRCC3P1, RP11-75A9.3, PSMD6, ZNF507, RP11-526D8.11, ZNG1F, AP000662.9, RPL7P49, LRRC37B,
MAP4K3, TAC4, SUMO2P14, HSPD1P11, RP11-295P9.13, HNRNPA1L2, XRN1, CTD-2339M3.1, RBBP6, AC008074.1, NEBL, ZNF23, CPNE8, KMT2C, ANKHD1, BRAF, CHD2, OMG, MFSD1P1, USF3, LCOR, RPL12P20, ZNF451, GPATCH2L, ZNF555,
DGKE, AMMECR1LP1, LINC01347, DDX18P1, ERMARD, RP11-182I10.1, ZNF442, TSTD2, KCNJ13, PHF21A, BP-21201H5.1, RP11-289A15.1, ASH1L, GPR75, REV3L, TYW5, MASP2, MTND5P26, DCAF4L1, HSPA8P19, NUTM2HP, IFNNP, KMT2A, RLF, FCF1P4,
FKBP1AP2, CIR1P2, TTC13, R3HCC1L, RP11-568G11.4, AC007041.2, MRRF, ZMYM5, ZNF134, CTD-2010I16.1, RFX7, RP11-382A20.1, DDX18P5, PABPC1P3, EP300, SMG1, RP11-329J18.4, GATAD2B, MTND2P2, RP13-1056D16.2, RP11-30B1.1, SMG1P1, RPL31P20, PDS5B, LMOD2,
RP11-20I6.1, RP11-210H10__A.1, TET2, SEC61A2, RP11-571F15.2, OLA1P1, AAK1, BRD7P4, TAS2R63P, RP11-249L21.4, GPR135, PARGP1, MAPK6P3, DMTF1, RP11-927P21.12, ZNF782, INVS, CTD-2560C21.1, RP11-834C11.7, ZNF644, DNAJC19P5, PPP4R4, LHFPL7, PRR14L, DAO,
RLIMP1, KRR1P1, ATP5MFP6, ZC3H6, RP11-852E15.1, OCLM, CTD-2325K12.1, PPIG, SH3BP5, ZC3H14, COX6CP13, GS1-115G20.2, NPIPB4, PBOV1, ZNF75BP, LRRTM2, MTCYBP32, ZNF552, HELZ, BCLAF1, RBM26, NPAT, RP11-573M3.3, RP11-383J24.2, LHX4,
RP11-529H22.1, SUMO2P8, ZNF823, PABPC1P11, ZNF571, HSPBAP1, POLK, SETD2, CBLL1, RP11-271K11.5, RP11-342L8.2, MTCO3P44, C3orf49, GJB7, HADHAP1, RP11-159D12.5, PDC, METTL3, RP11-34H11.6, SOX5, LRP2BP, TPM3P1, POU2F1, ZNF207, REV1,
MCPH1, SNRPEP9, MYSM1, RP11-392A14.9, RPS6KB1, MTERF1, UBE2V1P1, RPS16P5, BRAP, CDK5RAP1, NFAT5, PHC3, LATS1, VDAC1P13, PHF3, RPL36AP48, CYCSP22, RP11-332O19.2, RPL7P57, MBNL2, RINT1, MTRF1L, ZNF398, NHLRC2, USP15,
FBXO30, AC002400.1, MTND5P14, RP11-814E24.3, ZNF460, EOGT, NPM1P29, RP11-247I13.6, RPL7P39, TEX38, GPHRA, RP11-10L12.2, FAM167A, ZNF441, RP11-6J24.3, VN1R17P, PRELID1P4, PRDM2, NEK10, NIFKP8, RP11-12A20.11, RP11-266L9.3, SENP1, ZMYM6, ITSN2,
LHFPL5, DSCAM, KCNAB1, RPS12P27, ALMS1, WDR19, HMGB3P7, MTND4P14, DENND4A, PER2, HLF, RP11-1113L8.6, SLC35F4, DNAJB7, PIAS1, KARS1P1, MED13, TANC2, ST18, RP11-759A9.2, ARID2, RPL6P7, FBXO42, NPY6RP, AC131056.6,
WDR20, RBM39, RPS3P2, ZNF57, PPWD1, MAP3K2, OR1D2, NOXRED1, RFKP1, LYG2, MTND1P11, RP11-526K21.2, DCAF16, WDR33, CTDSPL2, HSPE1P28, CTA-298G8.2, HYDIN2, SENP6, RP11-157L3.6, MBD5, DPY19L2, AC016549.1, ZNF778, MTCO3P2

Transcription factor: ZNF700 (zinc finger protein 700)
